Organism: Homo sapiens
Source: Probes & Drugs

Targets (66):
- ABL1 (ABL proto-oncogene 1, non-receptor tyrosine kinase): inhibitor; biochemical pActivity 6.4
- ABL2 (ABL proto-oncogene 2, non-receptor tyrosine kinase): inhibitor; biochemical pActivity 6.41
- ACVR1B (activin A receptor type 1B): inhibitor; biochemical pActivity 6.29
- AURKA (aurora kinase A): inhibitor; biochemical pActivity 7.77
- AURKB (aurora kinase B): inhibitor; biochemical pActivity 7.65
- AXL (AXL receptor tyrosine kinase): inhibitor; biochemical pActivity 6.43
- BCR (BCR activator of RhoGEF and GTPase): inhibitor; biochemical pActivity 6.55
- BMPR1B (bone morphogenetic protein receptor type 1B): inhibitor; biochemical pActivity 6.54
- BMPR2 (bone morphogenetic protein receptor type 2): inhibitor; biochemical pActivity 6.17
- BTK (Bruton tyrosine kinase): inhibitor; biochemical pActivity 7.33
- CLK1 (CDC like kinase 1): inhibitor; biochemical pActivity 6.88
- CLK3 (CDC like kinase 3): inhibitor; biochemical pActivity 6.78
- CLK4 (CDC like kinase 4): inhibitor; biochemical pActivity 6.64
- CSNK2A1 (casein kinase 2 alpha 1): inhibitor; biochemical pActivity 6.11
- CSNK2A2 (casein kinase 2 alpha 2): inhibitor; biochemical pActivity 6.09
- CSNK2A3 (casein kinase 2 alpha 3): inhibitor; biochemical pActivity 6.11
- DDR1 (discoidin domain receptor tyrosine kinase 1): inhibitor; biochemical pActivity 6.41
- DDR2 (discoidin domain receptor tyrosine kinase 2): inhibitor; biochemical pActivity 6.35
- EGFR (epidermal growth factor receptor): inhibitor; biochemical pActivity 6.42
- EPHA1 (EPH receptor A1): inhibitor; biochemical pActivity 7.62
- EPHA2 (EPH receptor A2): inhibitor; biochemical pActivity 7.18
- FGFR1 (fibroblast growth factor receptor 1): inhibitor; biochemical pActivity 6.67
- FLT3 (fms related receptor tyrosine kinase 3): inhibitor; biochemical pActivity 6.26
- FLT4 (fms related receptor tyrosine kinase 4): inhibitor; biochemical pActivity 6.9
- FRK (fyn related Src family tyrosine kinase): inhibitor; biochemical pActivity 5.98
- FYN (FYN proto-oncogene, Src family tyrosine kinase): inhibitor; biochemical pActivity 6.52
- HCK (HCK proto-oncogene, Src family tyrosine kinase): inhibitor; biochemical pActivity 6.98
- IKBKE (inhibitor of nuclear factor kappa B kinase subunit epsilon): inhibitor; biochemical pActivity 5.95
- IRAK1 (interleukin 1 receptor associated kinase 1): inhibitor; biochemical pActivity 5.94
- IRAK3 (interleukin 1 receptor associated kinase 3): inhibitor; biochemical pActivity 7.79
- IRAK4 (interleukin 1 receptor associated kinase 4): inhibitor; biochemical pActivity 5.73
- JAK2 (Janus kinase 2): inhibitor; biochemical pActivity 6.04
- LATS1 (large tumor suppressor kinase 1): inhibitor; biochemical pActivity 5.87
- LCK (LCK proto-oncogene, Src family tyrosine kinase): inhibitor; biochemical pActivity 7.2
- LYN (LYN proto-oncogene, Src family tyrosine kinase): inhibitor; biochemical pActivity 6.19
- MAP4K1 (mitogen-activated protein kinase kinase kinase kinase 1): inhibitor; biochemical pActivity 6.37
- MAPK10 (mitogen-activated protein kinase 10): inhibitor; biochemical pActivity 6.3
- MAPK8 (mitogen-activated protein kinase 8): inhibitor; biochemical pActivity 6.29
- MAPK9 (mitogen-activated protein kinase 9): inhibitor; biochemical pActivity 5.93
- MELK (maternal embryonic leucine zipper kinase): inhibitor; biochemical pActivity 5.79
- MET (MET proto-oncogene, receptor tyrosine kinase): inhibitor; biochemical pActivity 7.92
- NTRK1 (neurotrophic receptor tyrosine kinase 1): inhibitor; biochemical pActivity 6.36
- NUAK1 (NUAK family kinase 1): inhibitor; biochemical pActivity 6.66
- NUAK2 (NUAK family kinase 2): inhibitor; biochemical pActivity 5.83
- PDGFRB (platelet derived growth factor receptor beta): inhibitor; biochemical pActivity 5.85
- PKMYT1 (protein kinase, membrane associated tyrosine/threonine 1): biochemical pActivity 6.96; cellular pActivity 7.45
- PLK4 (polo like kinase 4): inhibitor; biochemical pActivity 7.71
- PTK2 (protein tyrosine kinase 2): inhibitor; biochemical pActivity 7.52
- PTK2B (protein tyrosine kinase 2 beta): inhibitor; biochemical pActivity 7.18
- PTK6 (protein tyrosine kinase 6): inhibitor; biochemical pActivity 7.71
- RET (ret proto-oncogene): inhibitor; biochemical pActivity 7.13
- RPS6KA1 (ribosomal protein S6 kinase A1): inhibitor; biochemical pActivity 5.99
- RPS6KA3 (ribosomal protein S6 kinase A3): inhibitor; biochemical pActivity 6.11
- SIK2 (salt inducible kinase 2): inhibitor; biochemical pActivity 6.09
- SLK (STE20 like kinase): inhibitor; biochemical pActivity 6.97
- SPR (sepiapterin reductase): inhibitor; biochemical pActivity 6.13
- SRC (SRC proto-oncogene, non-receptor tyrosine kinase): inhibitor; biochemical pActivity 6.21
- STK10 (serine/threonine kinase 10): inhibitor; biochemical pActivity 7.05
- STK16 (serine/threonine kinase 16): inhibitor; biochemical pActivity 7.04
- TBK1 (TANK binding kinase 1): inhibitor; biochemical pActivity 6.3
- TEC (tec protein tyrosine kinase): inhibitor; biochemical pActivity 7.87
- TGFBR1 (transforming growth factor beta receptor 1): inhibitor; biochemical pActivity 5.75
- TNK1 (tyrosine kinase non receptor 1): inhibitor; biochemical pActivity 7.45
- ULK3 (unc-51 like kinase 3): inhibitor; biochemical pActivity 6.25
- WEE1 (WEE1 G2 checkpoint kinase): inhibitor; biochemical pActivity 6.9
- YES1 (YES proto-oncogene 1, Src family tyrosine kinase): inhibitor; biochemical pActivity 6.99

Compound: GSK-1520489A
